Gene list: Myocardial Fiber Degeneration MP:0004566
Species: Mus musculus
Database: Enrichr library MGI Mammalian Phenotype Level 4 2024
Set type: genes associated with a phenotype
Resource: http://www.informatics.jax.org/

Genes (24):
Abca5, Acadm, Acadvl, Ackr3, Actc1, Bag3, Bcl6, Chd2, Des, Dmd, Dtna, Hif3a, Ighmbp2, Lama4, Lmna, mt-Co1, Ppara, Ptcd2, Scn8a, Serpinc1, Sos1, Trex1, Trim54, Vegfa
